Disease: retinitis pigmentosa 81
Species: Mus musculus
Database: Alliance of Genome Resources disease annotations
Description: A retinitis pigmentosa that has material basis in homozygous mutation in the IFT43 gene on chromosome 14q24.
Identifier: DOID:0080292
Synonyms: RP81
Parent terms: is a autosomal recessive disease; is a retinitis pigmentosa
Evidence codes: IEA electronic annotation

Associated genes (1):
- Ift43 (intraflagellar transport 43): implicated via orthology, IEA based on IFT43 (Hsa)
